HDGFL3 (HDGF like 3)
Homo sapiens, TransmiR v3, ChIP-seq

Level 1: binding at a predicted promoter (2):
hsa-mir-10396a hsa-mir-3648-2

Level 2: binding at a promoter supported by high-throughput data (2):
hsa-mir-4461, hsa-mir-4485
